Relations of Saccharomyces cerevisiae NDC1 in curated interaction databases, through Pathway Commons

NDC1 interacts with ADH1 (IntAct) [PMID 16429126]; AGC1 (BioGRID) [PMID 16093310]; BMS1 (IntAct) [PMID 10684247]; CCR4 (BioGRID) [PMID 29158339]; CTR9 (IntAct) [PMID 10684247]; GLE1 (IntAct) [PMID 10684247, 27194810]; HAS1 (IntAct) [PMID 10684247]; KRR1 (IntAct) [PMID 10684247]; NBP1 (IntAct/BioGRID) [PMID 16436507, 24515347]; NOC4 (IntAct) [PMID 10684247]; NOP14 (IntAct) [PMID 10684247]; NOP16 (IntAct) [PMID 10684247]; NSA2 (IntAct) [PMID 10684247]; NUP133 (IntAct) [PMID 10684247]; NUP188 (IntAct/BioGRID) [PMID 10684247, 18046405]; NUP85 (IntAct) [PMID 10684247]; OLA1 (IntAct) [PMID 10684247, 16429126]; ORM2 (IntAct/BioGRID) [PMID 18467557]; PNO1 (IntAct) [PMID 10684247]; PRB1 (IntAct) [PMID 10688190]; PTK2 (BioGRID) [PMID 16319894]; RTN1 (BioGRID) [PMID 22798490, 26041935]; SNU13 (IntAct) [PMID 10684247]; SPC24 (IntAct) [PMID 21179020]; TAF7 (IntAct/BioGRID) [PMID 16554755].
NDC1 is in a complex with GLE1 (IntAct) [PMID 11574060, 14681455, 17440484, 29539637]; NUP133 (IntAct) [PMID 11574060, 14681455, 17440484, 29539637]; NUP188 (IntAct) [PMID 11574060, 14681455, 17440484, 29539637]; NUP85 (IntAct) [PMID 11574060, 14681455, 17440484, 29539637].